Regulator: Eya3 (EYA transcriptional coactivator and phosphatase 3)
Species: Mus musculus
Database: RegNetwork

Targets (7):
Dach1, Hoxb8, Polr2a, Six1, Six5, Ski, Tlx3
